GO term: HDA1 complex
Species: Candidozyma auris
Database: Gene Ontology annotations
Description: A tetrameric histone deacetylase complex that contains a Class II deacetylase catalytic subunit. In S. cerevisiae it is composed of two Hda1p subunits along with Hda2p and Hda3p.
Identifier: GO:0070823
Parent terms: is a histone deacetylase complex; part of chromatin
Aspect: cellular component
Evidence codes: IEA electronic annotation

Genes annotated directly (1):
- CJI97_001655: part of, IEA
